Organism: Mus musculus
Source: miEAA, GO Annotations indirect mature

microRNAs (5):
- mmu-miR-17-5p
- mmu-miR-23b-3p
- mmu-miR-471-3p
- mmu-miR-488-3p
- mmu-miR-541-5p

microRNA set: NAD(P)H oxidase H2O2-forming activity (GO:0016174)
